# immunodeficiency 128

Organism: Rattus norvegicus
Source: Rat Genome Database disease ontology annotations
Evidence codes: ISO sequence orthology

A T cell, B cell, and NK cell deficiency that is characterized by the onset of recurrent bacterial and viral infections in the first year of life and that has material basis in homozygous mutation in the COPG1 gene on chromosome 3q21.

Genes annotated directly (1):
- Copg1 (coat protein complex I subunit gamma 1): ISO from ClinVar; ISO from OMIM

Identifier: DOID:0061093
Synonyms: IMD128
Parent terms: is a autosomal recessive disease; is a T cell, B cell, and NK cell deficiency
